ACTR5 (actin related protein 5)
Homo sapiens, ChIP-Atlas target genes

Method: ChIP-seq peaks within 1 kb of the transcription start site, averaged over public experiments; at most 1,000 genes are listed

Genes ranked by mean peak score (1000):
PFDN4, DYNLL2, PRRC2A, SRCAP, LOC730183, ARFGEF2, APPBP2, DDX39B, DYNLL1, SERBP1, BPTF, SRSF3, PRCC, HEXIM2, PSMC5, FTSJ3, YWHAE, HEATR6, PPP4R3B, TRIM37, EIF4G3, RPL41, CNOT3, HNRNPC, TUBD1,
RPS6KB1, NCOA3, RBM8A, SRSF1, MAPK6, SKA2, PRR11, RPL24, HNRNPUL1, GTF2IRD2B, NOL11, NELFCD, KMT5B, TPD52L2, TAF4, RNF139, RAB22A, DDX5, ADNP, EPC1, ENSA, KAT6B, UBAP2L, LTAP1, NACA,
PPP4R3A, PRRC2B, PPM1D, ERCC6L2, CSDE1, RMDN1, RNF220, EIF4G1, CLTC, SPAG7, SMG5, FNBP4, RPL35A, DRC9, ARID4A, USP32, SF3B3, COG4, USP11, TRA2A, VEZF1, FAF2, EIF2D, ATXN7L2, SF3A1,
CCDC157, H3C6, CWC22, DEK, KNTC1, MTRNR2L8, RAB21, PRPF38B, IWS1, COPZ1, GDI2, RPS3, RPL13, EIF4B, SRP68, YEATS4, TRA2B, HNRNPD, HBP1, NCOA5, EIF3E, PSMD4, RHBDD3, EWSR1, DIDO1,
PUM1, MED13, HNRNPA3, GABPB2, RPS29, LRR1, ZNF217, PSENEN, ILF3, TOPORS, TZMP1, EEF2, CCT7, SUMO2, METTL16, PPP6R3, LRRC37A3, COQ10B, SUCO, DDX6, AP1G1, COMMD1, CCT4, HNRNPL, MICU2,
E2F3, LUC7L3, RBM4B, PHC3, CCNT2, NFYC, RBM12, CPNE1, PMPCB, BRIP1, ING3, CHMP4A, RCC1L, COQ5, ANKRD13C, LOC102724594, U2AF1, ZC3H4, SPRYD4, RPRD2, RC3H1, MDM4, MPDU1, LOC100996842, CNOT4,
ASXL2, WDR4, MNT, YTHDF3, RNF114, MYNN, CLK1, TM9SF4, TP53RK, PCIF1, ARSD, TEPSIN, SF3B4, NDUFAF8, NARF, MARK3, POLR2M, XIAP, TMEM138, CYB561A3, QRICH1, KEAP1, SEC23B, MPHOSPH10, MCEE,
MATR3, MAP7, EPC2, MAML1, GSK3B, GID8, ELOB, RITA1, DDX54, S100A13, HMGN2, CHTOP, INO80, CKS2, PCBP1, FAM91A1, KRCC1, PSMD5, DICER1, COIL, HTATSF1, ARPP19, USP54, TPRA1, MCM2,
RPL32, AKAP10, AKAP9, PPP1R15B, ANGEL1, PCNP, USE1, ZC3H6, RPP21, TMEM187, HCFC1, TNKS, SUGT1, RPS8, EMC2, MED13L, RPL39, RAD23A, INO80D, ZNF621, PSKH1, PPP2R2A, ELP5, CTDNEP1, RMI1,
HNRNPK, HSPA8, HIPK1, MORF4L2, SP1, ZFAND1, YIPF3, POLR1C, MAT2A, GOLPH3, XRRA1, SPCS2, OVCA2, NIP7, COG8, HERC6, ZNF793, CPSF6, TBCC, NDUFB5, MRPL47, MORF4L1, BICRAL, NUCKS1, KHDC4,
CYC1, SVBP, GART, ERMAP, WARS2, RAD21, ATE1, NOM1, GNA13, ENOSF1, CEP350, BDP1, RNF7, PHF5A, ACO2, USP25, SEC62, NDUFB1, CPSF2, NUP35, LEO1, PIP4K2B, DDX23, PSMD6, POLR3E,
FBXO31, CCDC90B, PRDM10, ZNF134, TOR1AIP1, TATDN1, NDUFB9, WTAP, SOD2, DNAJB12, UBALD1, SCAF8, HTRA2, GTF3C6, CSNK1D, SETD5, DIABLO, ATP5F1E, UBE2V1, PPP2R1A, MAN2C1, VAMP2, USF1, PPP3CB, PABPC1,
ARAF, VPS52, RPS18, ZNF143, UBE2D3, CAPZA2, BCL7B, YWHAQ, YIPF2, TIMM29, PRMT5, MRPL27, EP300, EME1, ACYP2, GTF2IRD2, DHX36, PCNT, C21orf58, PPP1CA, RPS15A, MXD1, RPL23A, RNPS1, MLH1,
EPM2AIP1, DDX42, CIRBP, CCDC47, ZNF524, FIZ1, UTP4, TGOLN2, RNF19A, GTPBP8, DERPC, CHTF8, MAPK1IP1L, TRMT11, PPIL1, DENND4A, CDK5RAP2, ADAR, DENR, CACYBP, PRORP, PPP2R3C, CCDC71, ANKRD17, SESN1,
EXOSC6, CEP57L1, YIPF6, XPC, LSM3, MECP2, CHD2, ZNF653, RLIM, RPL30, PUF60, MORC2, DEPDC1B, TMEM185B, FUBP1, DNAJB4, DCAF8, USP1, SLTM, PHB2, ECSIT, ARFGAP2, STAG2, SEPTIN2, HDLBP,
THTPA, PCF11, THUMPD2, RBPJ, CNOT8, ZZEF1, RPS14, CYB5D2, ATXN7, UBE2Z, RPL15, NKIRAS1, FBXW4, BCL2L13, UBR5, NBN, CNOT2, CAPN7, ANAPC11, ALYREF, LEMD3, GRWD1, ATAD2B, TMEM258, TERF2,
FEN1, CRADD, ZXDC, SECISBP2, PPP2R5C, RPL26, PBLD, PABPN1, HNRNPH3, FANCA, CTCF, PCBD2, MTRNR2L2, HECTD4, ACAP2, UFL1, ECI1, MORC3, ZHX1-C8orf76, ZHX1, PRMT1, IQGAP1, COX8A, SHCBP1, POLE4,
SFPQ, NUCLEOLIN, UBIAD1, MTHFS, KIF22, HNRNPDL, ENOPH1, ZCCHC3, DYNLT2, RPS11, HNRNPR, ERMARD, ALG13, WDR53, RAD23B, RAB30, PNISR, FBXO45, RNF169, NFE2L1, BCLAF1, TUBGCP5, TCERG1, MRPL3, KIF20A,
BRD8, ARHGAP19, SEPTIN7, SEC16A, NOP16, MSRB2, HIGD2A, C9orf163, PPIA, MYO5C, MARCHF6, FASTKD2, ERN1, CRTC1, SPTLC1, UBE2V2, TIMM17B, FASTKD4, RMI2, PQBP1, BNIP1, UQCRC2, SSU72, PON2, DUSP12,
ABL1, ZFAND6, TRAPPC2, TMEM183A, TARDBP, OFD1, N4BP1, HNRNPH2, CRY2, ZSWIM1, UBN1, METTL3, ING5, HNRNPH1, GLYR1, RANBP17, PSMC3, MRPS7, MRPS21, GGA3, TRIP11, PPP1CB, MTCH1, FAU, ARMC5,
ARF1, MOCS3, MKS1, DPM1, LYRM4, FARS2, NAA60, CIPC, MTREX, DRC8, DHX29, ZNF786, ZNF346, MRPL1, WWTR1, UNC13B, PISD, DYNC2I2, DOT1L, TPTE, RAB1A, PAPOLA, IDNK, HSF1, BOP1,
THOC2, PPP2CA, ZC3H18, HNRNPA1, DRAP1, CBX5, C11orf68, WDHD1, UNK, SOCS4, RPL35, RAN, DDX17, ARPC5L, SUPT6H, SDF2, SCFD1, HMGN1, ANAPC10, ABCE1, TMEM42, PMEPA1, MED9, TESMIN, APRT,
ZNF706, SLC25A28, KANSL2, DOCK1, CELSR3, C22orf39, NAA50, MRPS28, ATP6V1A, UBE2L3, PSMG1, EMSY, COX20, TXNL4B, RALGAPA1, IBA57, DHX38, PWWP2A, EGR4, CHCHD5, ZNF687, MRPL35, CSE1L, STRN3, CSNK1A1,
AP4S1, TMED9, PWP1, IQCH, FAM161B, COQ6, AAGAB, YBX1, VBP1, SUCLG2, NOP58, MAP2K4, CNOT1, TYW3, TOMM6, SLC20A1, MFN2, CSTF3, CRYZ, SDF4, REV3L, B3GALT6, TSLIG1, RBBP4, PSMD8,
CSTF1, AURKA, ADRM1, SF3B2, SELENOT, IP6K2, TIA1, SMARCC1, PPRC1, NUBP1, NIPAL2, MRPS18B, GINS1, GARIN5A, EMC10, EEF1E1, DBR1, ZSWIM7, TTC19, RAVER1, SMDT1, INTS9, HMBOX1, H4C1, H3C1,
UBL3, SRSF5, PTEN, KLLN, KIF5B, FBXL19, EEF1AKMT4-ECE2, EEF1AKMT4, CLASP2, ALG3, NCOA1, METTL2A, CHD1, SDHAF2, NR1H2, CPSF7, ANAPC7, RFX3, CYB561, SP4, RPS24, POFUT2, DUSP3, TAF5, NDUFV3,
ADK, ZNF207, RPS5, ABRAXAS2, ZNF574, STK40, RBM23, INTS2, VPS45, VCPKMT, TP53BP2, NUP188, MBLAC1, DOLK, XPNPEP1, TMBIM4, SMIM10L1, PRH1-TAS2R14, COQ9, CLK4, CIAPIN1, MRPL38, ELL, PSMB4, LATS2,
COX19, RBM15, SARNP, ORMDL2, CDKAL1, NECAP1, NDUFA6, MVK, USP22, TERF1, RPL17-C18orf32, RPL17, MSANTD2, CDC23, TLK1, PTPN1, ZSCAN31, TAF9, SNRNP35, RAD17, AK6, SLC16A6, NSRP1, COMMD10, ARSG,
ZC3H11A, TADA1, NKIRAS2, DNAJC7, DMTF1, C14orf119, ATP13A1, ACIN1, WDR37, RPL23, RIF1, PRRC2C, MYL6, LIN52, HNRNPA2B1, H2BC21, H2AC21, H2AC20, EIF1, CBX3, ALDH6A1, UMPS, TRAPPC9, NDUFA5, GSTO2,
GET4, FBXL18, BMP7, RPS6, PRMT6, PELP1, DHX9, PMF1-BGLAP, PMF1, MARK2, KRR1, KCTD7, FUS, CDC42EP4, ATF1, SMURF2, HARBI1, GTF2A1, EIF1AX, CD2BP2, ATG13, UBE2J1, NPM1, NFX1, MEAF6,
HAUS5, WDR82, UBTD1, TAX1BP3, SNRPB, SENP5, MMS19, EMC6, CRK, ZNF688, PLK4, LMBRD1, DNAJC13, TXNDC11, TMEM101, SRRM2, RPL5, RBM5, PTBP1, LSM5, VEZT, TYW2, MON2, HIKESHI, HERPUD1,
HECTD2, FGD6, EEF1A1, DUS4L-BCAP29, DUS4L, DCTN4, COG5, USP10, RGPD2, RGPD1, RBM25, POLR1F, MYL12B, ZFR, TMEM168, DNAJC30, BUD23, AHI1, DDX50, ZNF121, WDR33, RPL38, OSGIN2, LATS1, COX5A,
ASPSCR1, ZMYND11, ZDHHC3, USP13, SMNDC1, SLC5A6, GPD2, GPATCH8, EXOSC7, ATRAID, WAC, SNX5, SERP1, SAP30BP, RECQL5, MVD, MGME1, EIF2A, ATP5MC1, ZRANB2, TTC27, RPL11, PPP1CC, POLD2, NUDT1,
MRM2, MAGOHB, LSM14A, ZNF784, WWP1, BLTP3B, UBAP1, TET2, SENP6, ELAC2, DAXX, COMT, C19orf48P, ZNF18, ZFP36L1, STXBP3, AKAP1, ZNF263, YIF1A, RAB10, PEDS1-UBE2V1, PEDS1, MYL6B, ALMS1, ZNF830,
TMOD3, PRKAR1A, OAZ3, MRPL9, CMIP, CCT6B, CAMSAP2, ANKFY1, ZMYM2, U2SURP, TLK2, SEC24C, RCE1, KMT2E, CNOT6, BCKDHB, SLC25A21, SDR39U1, METTL25B, RBM12B, ISG20L2, CTNND1, RAB1B, PARD6B, ASF1B,
ZNF75A, UBE2M, TIGD7, SUPT5H, STAU1, SPRED2, NANP, GLRX3, DDX27, ZNF254, ZMYM5, ZCCHC10, TUFT1, TBX2, STK11IP, SNW1, SNRPF, RRAS, RBM22, NAPEPLD, LYRM1, GMFB, DCUN1D3, CIC, AEBP2,
ZNF280D, UBE2J2, SLC39A9, SLC38A10, GLO1, ERH, AP3D1, ANKRD18A, ZNF772, ZC3HC1, LEKR1, DDX1, SUPT20H, RPS6KA5, PODNL1, PKNOX1, DGLUCY, DCAF15, ARF3, ZBTB35, VPS37B, PGBD4, NUP160, HDAC5, EMC7,
DNAJC2, DERL1, CLPB, ZNG1F, ZNG1E, ZNG1C, FAM133B, TRAPPC8, THUMPD3, SRRM1, SNX13, SFT2D3, SAE1, RBM4, RAB14, GSN, ATP5MC2, YWHAG, UBXN2B, TRPC4AP, TREX1, TMEM141, PRPF38A, PNRC2, ORC1,
IST1, HNRNPF, ZNF726, TOR1A, KLHDC4, HAT1, ETFA, EIF4H, ECH1, TAF2, SRSF7, PAK4, LUC7L2, GPBP1, FMC1-LUC7L2, FMC1, BTF3L4, ALG8, ZFP91, TRIM33, SLC35F5, RXYLT1, METTL1, LPXN, EEF1AKMT3,
RRN3, PUS7, EIF4A1, COX7C, TMEM131, RAC1, MAN1B1, COQ2, CCDC59, ATG16L2, UBE2N, SLC25A32, SF3B1, SCAND1, PSMB1, FAM149B1, ECD, DCAF13, TSTD3P, SNRPA, SFXN5, PTCD3, POLR1A, DYNC1LI2, ACTMAP
